Set: Gabriele-de Vries syndrome ORPHA:506358
Species: Homo sapiens
Database: Enrichr library Orphanet Augmented 2021
Set type: genes associated with a disease
Resource: http://www.orphadata.org/

Genes (101):
ADNP, ANP32A, BAG5, CBX3, CHD4, CNOT6, CTCF, DAZAP1, DDX21, DEK, DHX33, DNMT1, EEF1A1, EEF2, EIF1AX, EIF4B, ELAVL1, FBXO45, FUBP1, GID8, GMPS, GTF3C4, HMGB1, HNRNPA0, HNRNPA1,
HNRNPL, HNRNPU, HNRNPUL1, HNRNPUL2, ILF3, KDM3B, KHDRBS1, KHSRP, KPNB1, KRAS, LSM14A, MAZ, MBTD1, MTA1, NAP1L1, NSD2, NUCKS1, NUP153, PABPC1, PAPOLA, PCBP2, PPP1CC, PPP2R5E, PPP4R3A, RAD21,
RAD23B, RBM27, RCC2, RCOR1, RPL11, RPL12, RPL13A, RPL22, RPL4, RPL5, RPL6, RPL7A, RPS15A, RPS4X, RPS7, RPSA, SAMD1, SERBP1, SET, SFPQ, SIN3A, SMARCC1, SMC1A, SMC3, SMC4,
SP1, SRSF1, SRSF2, STAG2, SUZ12, SYNCRIP, TAF5L, TCF3, TFAM, THAP12, TMPO, TOP1, TOP2B, TOPBP1, TPT1, TRA2B, TRIM65, UBA2, USP1, USP7, VHL, WDR82, YY1, ZBED4, ZCCHC3,
ZNF367
